# Cholinergic synapse

Organism: Rattus norvegicus
Source: miEAA, KEGG mature

microRNAs (12):
rno-miR-145-5p, rno-let-7a-5p, rno-miR-290, rno-miR-15b-5p, rno-miR-384-5p, rno-miR-30e-5p, rno-miR-30c-1-3p, rno-miR-16-5p, rno-miR-30c-5p, rno-miR-181a-5p, rno-miR-34a-5p, rno-miR-1-3p
